# TG(16:0/20:3n6/18:1(11Z))

Organism: Homo sapiens
Source: Harmonizome dataset HMDB Metabolites of Enzymes
Set type: metabolite
Association: protein-metabolite associations by manual literature curation
Measurement: association by literature curation

Genes (34):
APOC3, PLB1, LIPG, LPL, DGAT1, APOA1, PNLIPRP1, CPT2, LIPE, APOA4, DGAT2, LIPA, SLC27A1, LIPC, CETP, APOE, CEL, P4HB, PNPLA3, CPT1A, PNLIPRP2, PNPLA4, MGLL, CES1, MTTP,
LIPF, APOB, CPT1B, MOGAT1, APOA5, MOGAT3, PNLIP, CD36, MOGAT2

Link: http://www.hmdb.ca/metabolites/HMDB44340
